Gene set: Allergy/adverse effect of penicillin
Species: Homo sapiens
Database: Enrichr library PheWeb 2019
Set type: genes mapped to variants associated with a trait
Resource: http://pheweb.sph.umich.edu/

Genes (18):
ADRA1D AFF2 CAMK1D CAST CDH13 DCAF8L2 DIAPH2 GPR176 METTL4 NDUFB7 NPS PCSK5 PTPRD RP11-383H13.1 SGK1 SLC16A7 SSX3 TMEM132B
